# DACTOLISIB

Organism: Homo sapiens
Source: Enrichr library DGIdb Drug Targets 2024
Set type: protein targets of a drug or compound
Resource: https://dgidb.org/

Genes (34):
- ALK (ALK receptor tyrosine kinase)
- APC (APC regulator of Wnt signaling pathway)
- AR (androgen receptor)
- ARID1A (AT-rich interaction domain 1A)
- AURKB (aurora kinase B)
- BRAF (B-Raf proto-oncogene, serine/threonine kinase)
- CDK7 (cyclin dependent kinase 7)
- CHEK1 (checkpoint kinase 1)
- CLK4 (CDC like kinase 4)
- CSF1R (colony stimulating factor 1 receptor)
- FGFR3 (fibroblast growth factor receptor 3)
- HRAS (HRas proto-oncogene, GTPase)
- JAK2 (Janus kinase 2)
- KRAS (KRas proto-oncogene, GTPase)
- LIMK1 (LIM domain kinase 1)
- LRRK2 (leucine rich repeat kinase 2)
- LTK (leukocyte receptor tyrosine kinase)
- MAP4K2 (mitogen-activated protein kinase kinase kinase kinase 2)
- MAP4K5 (mitogen-activated protein kinase kinase kinase kinase 5)
- MET (MET proto-oncogene, receptor tyrosine kinase)
- MTOR (mechanistic target of rapamycin kinase)
- NEK2 (NIMA related kinase 2)
- NFE2L2 (NFE2 like bZIP transcription factor 2)
- NRAS (NRAS proto-oncogene, GTPase)
- PIK3CA (phosphatidylinositol-4,5-bisphosphate 3-kinase catalytic subunit alpha)
- PIK3CB (phosphatidylinositol-4,5-bisphosphate 3-kinase catalytic subunit beta)
- PIK3CD (phosphatidylinositol-4,5-bisphosphate 3-kinase catalytic subunit delta)
- PIK3CG (phosphatidylinositol-4,5-bisphosphate 3-kinase catalytic subunit gamma)
- PIK3R1 (phosphoinositide-3-kinase regulatory subunit 1)
- PIK3R2 (phosphoinositide-3-kinase regulatory subunit 2)
- PIK3R3 (phosphoinositide-3-kinase regulatory subunit 3)
- PIK3R4 (phosphoinositide-3-kinase regulatory subunit 4)
- PIK3R5 (phosphoinositide-3-kinase regulatory subunit 5)
- PIK3R6 (phosphoinositide-3-kinase regulatory subunit 6)
